Transcription factor: ZNF30 (zinc finger protein 30)
Species: Homo sapiens
Database: ChEA3 tissue library, brain
Content: genes co-expressed with the factor in samples of this tissue

Co-expressed genes (300):
RP11-38O14.6, OSBPL9, ANKRD2, ZNF92P1Y, CEACAM21, CYP11B1, ZFP30, CXCR2P1, SELE, ZNF84, RP11-403D15.1, ZNF136, RP11-467L19.11, LPL, PDPR, WASHC4, PLEKHA3P1, VN1R78P, CTBP2P2, LL0XNC01-116E7.1, PRAMEF17, MAJIN, POLR1B, KRT18P41, RPS26P21,
RP11-62J1.3, UTY, NPS, CCND2, PDCD10, GTF2IP9, POLK, CNTNAP2, RAD21, KB-1247B1.1, NAP1L4P1, ZNF124, RP11-627K11.3, MSANTD3-TMEFF1, RP11-637O19.3, ZBTB9, RNF11P2, ZNF644, KRT18P31, LPCAT2, RP11-579O24.1, GIPR, MRE11, AC097374.2, CEP162,
SCFD1, RFX5, AC010740.1, CCDC126, GPR4, RCHY1, SMAGP, ENPP7P8, ENAH, PTAR1, CPNE8, CAPN7, MARCHF6, MCOLN3, RP13-395E19.4, CHP2, AC145212.1, RP1-136J15.5, LPAR6, RBBP4, AP1AR, RP11-440D17.2, ZC3H12C, SERINC5, ALG11,
RP11-319C21.1, ZNF286A, POLR3GL, L3HYPDH, NFYA, AL365181.1, SLC25A44, RP11-749H20.3, DNAI3, ZNF587B, RP11-342F17.2, SYT15, BCLAF3, RP11-261B23.2, ENPP7P1, RP11-820K3.4, LLFOS-48D6.2, RP3-408N23.4, GNL3, APC, EXOC3L4, ZNF292, FLRT3, JKAMP, SLC30A7,
RP11-118M12.2, USP47, SLC26A2, DSTYK, MCOLN1, DNAJC16, RP11-382A20.1, ATG4A, ACSM6, AP002962.1, AC079753.4, SUGT1, HNRNPH1, PTPN7, DCLRE1C, PPIAP21, MED20, DKK2, GEN1, ETNK1, SRSF6, PKD1L2, RPL12P24, PDZK1, TP53BP1,
PAFAH1B2, RARS2, OCLN, SEPTIN14P12, TTC5, OR4A47, AIRE, GVQW1, CHD9, SKA1, PTBP2, RP11-14I17.1, MFSD8, OR3A1, RP11-420L9.2, PATE4, RAB11FIP2, DIRC3, ANO1, EFR3B, ZNF621, C4orf17, C1orf167, EFCAB13, TMF1,
TRIM21, ANKLE1, COL6A5, SREK1, MAP1B, NDUFV2P1, RP11-113D6.10, RP11-613F22.7, ARL8B, SLC22A25, GS1-124K5.2, TEX35, CHP1, GFOD2, ZSWIM5, BMS1P1, AC011242.5, CAPZA1, NUDT3, F2RL1, GLT8D1, ZIC5, AC079781.8, RDH16, CYSLTR1,
RP6-24A23.6, RUNX3, LDHB, ILDR1, NFIB, AC004076.7, ABCB4, ZNF860, CYP20A1, PUM1, NFIA, PLA2G7, BTF3P12, RP11-365D23.4, RP11-467J12.4, OR13E1P, TCF4, SLC9C1, JAK2, HEY1, LYL1, PPP6R3, CSNK1A1, SAXO6, RRAGD,
LSM12, ABHD12B, DHX29, EIF1AY, C9orf72, DENND2C, ANKRD10, HSD17B7, TBC1D25, SPATA22, CPN2, ACTG1P18, DPYSL2, PDE6A, MS4A5, SAR1A, CEP350, ABL2, TBC1D32, HSPA8P1, STAM2, SEPTIN2, ALOX12P2, FAM180B, SRPRB,
RAB21, PPP1R9A, BPGM, AASS, PRR4, DNAJC27, RIN2, ERVW-1, PLEKHG6, TOR1AIP2, RP11-111F16.2, RAP1GDS1, TMEM41B, PDS5B, RP11-603K19.1, FAM76A, AL365202.1, DET1, CRH, RP11-760D2.13, MGAT4EP, THOC2, CCAR1, PCDHGA8, AC009237.8,
CACUL1, SPATA6L, BNIP3P15, RNF217, XKRYP1, XKRYP2, CBX5, NEURL2, CTTN, TAF9B, SLC47A1P1, ZNF451, TRIM46, RGS13, TMEM39A, ALPK1, REST, CREB1, NOS3, SBNO1, TMEM87A, ZNF37A, KCTD14, RP11-462B18.1, RP11-624D20.1,
NEUROD6, WNT8B, MORC4, RP11-561N12.5, MRPL57P3, ZFP69B, BPI, ZC3H11A, ZFAND1, KRTAP9-8, RP11-726G23.12, TBC1D24, AGO4, HTN3, ZNF518B, PAPSS1, CASP2, RP11-153M7.3, SAR1B, APELA, H3-3B, CLRN1, UBE2Q2P16, RP11-864G5.1, DMTF1
